H2AB3 (Homo sapiens): relations recorded in curated interaction databases

H2AB3 interacts with AATF (BioGRID) [PMID 33961781]; APOBEC3F (BioGRID) [PMID 33961781]; ASCC2 (BioGRID) [PMID 33961781]; BBX (BioGRID) [PMID 33961781]; BMS1 (BioGRID) [PMID 33961781]; BRIX1 (BioGRID) [PMID 33961781]; C1QBP (BioGRID) [PMID 33961781]; CCDC71L (BioGRID) [PMID 33961781]; CCDC86 (BioGRID) [PMID 33961781]; CDK13 (BioGRID) [PMID 33961781]; CEBPZ (BioGRID) [PMID 33961781]; CETN2 (BioGRID) [PMID 33961781]; CLTCL1 (BioGRID) [PMID 33961781]; CSNK2A2 (BioGRID) [PMID 33961781]; CTCF (BioGRID) [PMID 33961781]; DAP3 (BioGRID) [PMID 33961781]; DDX10 (BioGRID) [PMID 33961781]; DDX21 (BioGRID) [PMID 33961781]; DDX24 (BioGRID) [PMID 33961781]; DDX27 (BioGRID) [PMID 33961781]; DDX31 (BioGRID) [PMID 33961781]; DDX50 (BioGRID) [PMID 33961781]; DDX51 (BioGRID) [PMID 33961781]; DDX54 (BioGRID) [PMID 33961781]; DHRS2 (BioGRID) [PMID 33961781].
H2AB3 interacts with DHX36 (BioGRID) [PMID 33961781]; DHX57 (BioGRID) [PMID 33961781]; DKC1 (BioGRID) [PMID 33961781]; EBNA1BP2 (BioGRID) [PMID 33961781]; ELAVL4 (BioGRID) [PMID 33961781]; FARP1 (BioGRID) [PMID 33961781]; FTSJ3 (BioGRID) [PMID 33961781]; FYTTD1 (BioGRID) [PMID 33961781]; GADD45GIP1 (BioGRID) [PMID 33961781]; GLE1 (BioGRID) [PMID 33961781]; GLYR1 (BioGRID) [PMID 33961781]; GNL2 (BioGRID) [PMID 33961781]; GNL3 (BioGRID) [PMID 33961781]; GZF1 (BioGRID) [PMID 33961781]; H1-0 (BioGRID) [PMID 33961781]; H1-1 (HPRD) [PMID 11266453]; H1-10 (BioGRID) [PMID 33961781]; H1-2 (BioGRID) [PMID 33961781]; H1-3 (BioGRID) [PMID 33961781]; H1-5 (HPRD) [PMID 11266453]; H1-6 (BioGRID) [PMID 33961781]; H2AB1 (BioGRID) [PMID 33961781]; H2AC11 (BioGRID) [PMID 33961781]; H2AC13 (BioGRID) [PMID 33961781]; H2AC15 (BioGRID) [PMID 33961781].
H2AB3 interacts with H2AC16 (BioGRID) [PMID 33961781]; H2AC17 (BioGRID) [PMID 33961781]; H2AC21 (BioGRID) [PMID 33961781]; H2BC11 (BioGRID) [PMID 33961781]; H2BC12 (BioGRID) [PMID 33961781]; H2BC13 (IntAct/BioGRID) [PMID 32296183]; H2BC15 (IntAct/BioGRID) [PMID 32296183]; H2BC21 (HPRD) [PMID 11266453]; H3-4 (HPRD) [PMID 11266453]; H3-7 (BioGRID) [PMID 33961781]; HASPIN (BioGRID) [PMID 33961781]; HP1BP3 (BioGRID) [PMID 33961781]; KRI1 (BioGRID) [PMID 33961781]; KRR1 (BioGRID) [PMID 33961781]; LARP7 (BioGRID) [PMID 33961781]; LBR (BioGRID) [PMID 33961781]; LIG3 (BioGRID) [PMID 33961781]; LTV1 (BioGRID) [PMID 33961781]; MACROH2A1 (BioGRID) [PMID 33961781]; MEPCE (BioGRID) [PMID 33961781]; MESD (IntAct/BioGRID) [PMID 32296183]; MPHOSPH10 (BioGRID) [PMID 33961781]; MRPL13 (BioGRID) [PMID 33961781]; MRPL28 (BioGRID) [PMID 33961781]; MRPL51 (BioGRID) [PMID 33961781].
H2AB3 interacts with MRPL52 (BioGRID) [PMID 33961781]; MRPL9 (BioGRID) [PMID 33961781]; MRPS18C (BioGRID) [PMID 33961781]; MRPS25 (BioGRID) [PMID 33961781]; MRPS28 (BioGRID) [PMID 33961781]; MRPS31 (BioGRID) [PMID 33961781]; MRPS7 (BioGRID) [PMID 33961781]; MRPS9 (BioGRID) [PMID 33961781]; NAT10 (BioGRID) [PMID 33961781]; NCL (BioGRID) [PMID 33961781]; NGDN (BioGRID) [PMID 33961781]; NKRF (BioGRID) [PMID 33961781]; NLE1 (BioGRID) [PMID 33961781]; NOC2L (BioGRID) [PMID 33961781]; NOC3L (BioGRID) [PMID 33961781]; NOL10 (BioGRID) [PMID 33961781]; NOL6 (BioGRID) [PMID 33961781]; NOL8 (BioGRID) [PMID 33961781]; NOP10 (BioGRID) [PMID 33961781]; NOP14 (BioGRID) [PMID 33961781]; NOP16 (BioGRID) [PMID 33961781]; NSA2 (BioGRID) [PMID 33961781]; PAIP2B (BioGRID) [PMID 33961781]; PARP2 (BioGRID) [PMID 33961781]; PDCD11 (BioGRID) [PMID 33961781].
H2AB3 interacts with PELP1 (BioGRID) [PMID 33961781]; PHF10 (BioGRID) [PMID 33961781]; PINX1 (BioGRID) [PMID 33961781]; PPAN (BioGRID) [PMID 33961781]; PPM1G (BioGRID) [PMID 33961781]; PRDM15 (BioGRID) [PMID 33961781]; PURA (BioGRID) [PMID 33961781]; PURB (BioGRID) [PMID 33961781]; PWP2 (BioGRID) [PMID 33961781]; RBM19 (BioGRID) [PMID 33961781]; RBM23 (BioGRID) [PMID 33961781]; RBM27 (BioGRID) [PMID 33961781]; RBM28 (BioGRID) [PMID 33961781]; REXO4 (BioGRID) [PMID 33961781]; RPL17 (BioGRID) [PMID 33961781]; RPL18 (BioGRID) [PMID 33961781]; RPL26L1 (BioGRID) [PMID 33961781]; RPL3 (BioGRID) [PMID 33961781]; RPL36AL (BioGRID) [PMID 33961781]; RPL7 (BioGRID) [PMID 33961781]; RPLP2 (BioGRID) [PMID 33961781]; RPS10 (BioGRID) [PMID 33961781]; RPS13 (BioGRID) [PMID 33961781]; RPS15 (BioGRID) [PMID 33961781]; RPS16 (BioGRID) [PMID 33961781].
H2AB3 interacts with RPS18 (BioGRID) [PMID 33961781]; RPS2 (BioGRID) [PMID 33961781]; RPS26P11 (BioGRID) [PMID 33961781]; RPS3 (BioGRID) [PMID 33961781]; RPS3A (BioGRID) [PMID 33961781]; RPS5 (BioGRID) [PMID 33961781]; RPS8 (BioGRID) [PMID 33961781]; RRP12 (BioGRID) [PMID 33961781]; RRP7A (BioGRID) [PMID 33961781]; RRP8 (BioGRID) [PMID 33961781]; RRP9 (BioGRID) [PMID 33961781]; RRS1 (BioGRID) [PMID 33961781]; RSBN1 (BioGRID) [PMID 33961781]; RSBN1L (BioGRID) [PMID 33961781]; RSL1D1 (BioGRID) [PMID 33961781]; SCAF1 (BioGRID) [PMID 33961781]; SCAF4 (BioGRID) [PMID 33961781]; SDAD1 (BioGRID) [PMID 33961781]; SENP3 (BioGRID) [PMID 33961781]; SLC16A11 (IntAct/BioGRID) [PMID 28514442, 33961781]; SRBD1 (BioGRID) [PMID 33961781]; SRPK1 (BioGRID) [PMID 33961781]; SRRM1 (BioGRID) [PMID 33961781]; SSRP1 (BioGRID) [PMID 33961781]; STAU1 (BioGRID) [PMID 33961781].
H2AB3 interacts with SUPT16H (BioGRID) [PMID 33961781]; SURF6 (BioGRID) [PMID 33961781]; TENT4B (BioGRID) [PMID 33961781]; TEX10 (BioGRID) [PMID 33961781]; THAP12 (BioGRID) [PMID 33961781]; TOE1 (BioGRID) [PMID 33961781]; TRMT1L (BioGRID) [PMID 33961781]; TSPYL2 (BioGRID) [PMID 33961781]; TUT7 (BioGRID) [PMID 33961781]; UBE2O (BioGRID) [PMID 33961781]; UPF1 (BioGRID) [PMID 33961781]; URB1 (BioGRID) [PMID 33961781]; UTP3 (BioGRID) [PMID 33961781]; XPC (BioGRID) [PMID 33961781]; YBEY (BioGRID) [PMID 33961781]; YBX1 (BioGRID) [PMID 33961781]; YBX2 (BioGRID) [PMID 33961781]; YTHDF1 (BioGRID) [PMID 33961781]; ZBTB11 (BioGRID) [PMID 33961781]; ZBTB24 (BioGRID) [PMID 33961781]; ZBTB48 (BioGRID) [PMID 33961781]; ZC3H8 (BioGRID) [PMID 33961781]; ZC3HAV1 (BioGRID) [PMID 33961781]; ZCCHC3 (BioGRID) [PMID 33961781]; ZCRB1 (BioGRID) [PMID 33961781].
H2AB3 interacts with ZFP62 (BioGRID) [PMID 33961781]; ZFP91 (BioGRID) [PMID 33961781]; ZFR (BioGRID) [PMID 33961781]; ZFX (BioGRID) [PMID 33961781]; ZNF121 (BioGRID) [PMID 33961781]; ZNF22 (BioGRID) [PMID 33961781]; ZNF275 (BioGRID) [PMID 33961781]; ZNF335 (BioGRID) [PMID 33961781]; ZNF512 (BioGRID) [PMID 33961781]; ZNF574 (BioGRID) [PMID 33961781]; ZNF592 (BioGRID) [PMID 33961781]; ZNF638 (BioGRID) [PMID 33961781]; ZNF646 (BioGRID) [PMID 33961781]; ZNF668 (BioGRID) [PMID 33961781]; ZNF70 (BioGRID) [PMID 33961781]; ZNF777 (BioGRID) [PMID 33961781]; ZNF800 (BioGRID) [PMID 33961781]; ZSCAN25 (BioGRID) [PMID 33961781].